DPRX (divergent-paired related homeobox)
Homo sapiens, ChEA3, Enrichr query co-occurrence library

Content: the 300 genes that most often appear with the factor in gene lists submitted for enrichment analysis

Co-occurring genes (295):
NR5A1, FOXQ1, EGR1, LHX9, FOXA1, POU5F1, MYC, ALX4, OTX2, GATA3, BHLHE40, LMX1B, BCL6, CDX2, DUSP29, GBX2, HOXD8, TBX2, ZFHX3, CXCL10, MITF, FOXO3, DLX1, DMRTA2, BARHL2,
HNF1A, SLC6A2, MEIS1, DUXA, HOXD11, NOBOX, HOOK2, VAX1, PGR, OTX1, FOXF2, ELF3, ESRRG, PAX6, SOX2, KLF4, PDHX, OSER1, BARX1, TBX1, CFAP47, PHOX2B, CEBPA, SOX9, SOX4,
PPARG, NR2F2, IRX5, EOMES, UBA2, ALX1, GATA4, RBFOX1, MAFB, GSX2, HOXA2, PRDM1, IRF4, POU3F2, PXDN, EN2, DLEC1, ISX, ZIC1, HNF1B, SCRT1, CPOX, TCF7L2, FOXF1, HOXD12,
GATA5, GCM1, NR1D1, IRX2, TP73, GDF15, CDH19, FOXD2, HMX1, DLX5, RORA, HOXB1, DRGX, HESX1, RUNX1, DMRT2, TP63, POU6F2, DDR2, DLX2, FOXO1, LHX8, TEAD1, FOSB, FOXB1,
MYB, TRPM2, MEOX2, MSX2, HOXC12, ARHGAP42, SPIC, HHAT, STAT4, ATF3, SOX18, TBX15, CUX2, HMGA2, AURKB, TBX4, RARB, GATA6, RAX2, POU5F1B, TBR1, FOXA2, POU3F1, UNCX, HOXA13,
EVX1, FLI1, MYF6, DLX3, BATF, KLF6, NPRL3, SOX10, NFE2, CELF4, UGT2B4, VENTX, PTP4A3, ETV5, FMO4, TINAGL1, FLT1, FOXP2, TEAD4, GATA2, AIRE, XBP1P1, FOXI1, MEOX1, FOXG1,
HIF1A, ISL1, HOXC10, ZNF578, POU3F3, LHX2, NFATC2, RUNX3, DLX6, CEBPG, MAZ, HMX2, FOXC1, FOXH1, RUNX2, TEAD3, IER3, SOX17, PRRX1, MIXL1, HEY1, SHOX2, KDM2B, IRF7, PMEL,
MYCN, TFAP2C, CXCL8, NLRP7, HOXD13, MECOM, MSX1, TFEC, NFE2L3, NANOG, KLF13, ESR1, HOXB3, HOXB5, ESRRB, VSX2, FOS, HOXC11, GSC2, EMX2, PAX8, GFI1B, NR4A2, PAX7, ENO1,
CPAMD8, MEF2A, FAM187B, PKN1, FGFR1, POU4F2, TBX20, KCNH4, NR2E1, TET1, NR1H4, IRF1, HOXB13, HOXB2, GSC, ID4, TGIF1, ONECUT2, ZNF385B, GFI1, SLC2A1, LMX1A, MYBL1, FEV, ELF5,
LHX6, PITX2, PAX5, SLC2A5, TBX3, HOXA9, ARNT2, FOXL1, PCDHB16, LTF, ETV1, BRIP1, SPDEF, FOSL1, LBX1, MXI1, TCIM, IFI44L, EFNA2, SERPINB8, EN1, PAX1, MELTF, CD36, MNX1,
KLF3, SOX5, VAX2, EMX1, FOXJ2, BMAL1, MYOD1, ETS1, HEY2, HOMEZ, HOXC13, GATD3, EPAS1, NEURL1, SIX3, TFAP2B, TFCP2, STAT5A, POU2F2, GLI2, POU2F1, NCOA3, SOX13, MYOG, LEF1,
NFIA, LPAR1, NOL6, SLC2A3, HMX3, NFAT5, IRF8, BARX2, STAT6, EBF1, SREBF1, TEX14, LHX1, NFE2L1, EBF2, POU1F1, ETS2, PRDM9, PRKRA, GFRA1
